FLOT1
Homo sapiens, miEAA, NPInter mature

microRNAs (20):
hsa-miR-124-3p, hsa-miR-125a-3p, hsa-miR-1294, hsa-miR-143-3p, hsa-miR-182-3p, hsa-miR-185-3p, hsa-miR-1914-3p, hsa-miR-221-3p, hsa-miR-34a-3p, hsa-miR-34c-5p, hsa-miR-363-3p, hsa-miR-377-3p, hsa-miR-4302, hsa-miR-4306, hsa-miR-449a, hsa-miR-449b-3p, hsa-miR-506-3p, hsa-miR-571, hsa-miR-608, hsa-miR-939-5p
